# ribosome binding

Organism: Pseudomonas aeruginosa PAO1
Source: Gene Ontology annotations
Aspect: molecular function
Evidence codes: IBA biological aspect of ancestor; IEA electronic annotation

Binding to a ribosome.

Genes annotated directly (5):
- lepA (elongation factor 4): enables, IBA; IEA
- PA0868 (peptidyl-tRNA hydrolase): enables, IBA
- PA4595 (ABC transporter ATP-binding protein): enables, IBA; IEA
- PA4943 (GTP-binding protein): enables, IBA
- tig (trigger factor): enables, IBA

Genes annotated directly: enables, IEA (12):
obg, rimM, PA3019, PA1323, PA3040, rpmA, PA4673, infA, PA2754, PA4473, typA, infC

Further genes annotated to more specific terms (6):
- frr (ribosome recycling factor)
- PA4840 (translation initiation factor Sui1)
- era (GTPase Era)
- PA4005 (hypothetical protein)
- rbfA (ribosome-binding factor A)
- PA5195 (heat shock protein)

Identifier: GO:0043022
Parent terms: is a ribonucleoprotein complex binding
Child terms with annotated genes: ribosomal large subunit binding (4); ribosomal small subunit binding (3)
